GO term: peptidyl-proline 4-dioxygenase activity
Species: Dictyostelium discoideum
Database: Gene Ontology annotations
Description: Catalysis of the reaction: peptidyl L-proline + 2-oxoglutarate + O2 = peptidyl trans-4-hydroxy-L-proline + succinate + CO2.
Identifier: GO:0031545
Parent terms: is a peptidyl-proline dioxygenase activity
Aspect: molecular function
Evidence codes: IDA direct assay; IEA electronic annotation

Genes annotated directly (1):
- phyA (prolyl 4-hydroxylase): enables, IDA (has input fpaA; has input UniProtKB:Q557E4) PMID:15705570; IDA (has input fpaA; has input UniProtKB:Q557E4) PMID:21247092; IEA
